GO term: oxidoreductase activity, acting on the aldehyde or oxo group of donors, disulfide as acceptor
Species: Homo sapiens
Database: Gene Ontology annotations
Description: Catalysis of an oxidation-reduction (redox) reaction in which an aldehyde or ketone (oxo) group acts as a hydrogen or electron donor and reduces a disulfide.
Identifier: GO:0016624
Synonyms: oxidoreductase activity, acting on the aldehyde or oxo group of donors, disulphide as acceptor
Parent terms: is a oxidoreductase activity, acting on the aldehyde or oxo group of donors
Child terms with annotated genes: branched-chain 2-oxo acid dehydrogenase activity (2); oxoglutarate dehydrogenase (succinyl-transferring) activity (2); pyruvate dehydrogenase (acetyl-transferring) activity (3); 2-oxoadipate dehydrogenase activity (1)
Aspect: molecular function
Evidence codes: IEA electronic annotation

Genes annotated directly: enables, IEA (6):
- BCKDHA (branched chain keto acid dehydrogenase E1 subunit alpha)
- DHTKD1 (dehydrogenase E1 and transketolase domain containing 1)
- OGDH (oxoglutarate dehydrogenase)
- OGDHL (oxoglutarate dehydrogenase L)
- PDHA1 (pyruvate dehydrogenase E1 subunit alpha 1)
- PDHA2 (pyruvate dehydrogenase E1 subunit alpha 2)

Further genes annotated to more specific terms (2):
PDHB BCKDHB
